Organism: Mus musculus
Source: CellMarker 2.0
Tissue: Heart
Condition: normal

Marker genes (2):
- Isl1 (ISL1 transcription factor, LIM/homeodomain): experiment (PMID 32855417)
- Mtus2 (microtubule associated tumor suppressor candidate 2): experiment (PMID 32855417)

Cell type: Mesoderm, Heart
Cell Ontology: CL:0000222
Papers: Single cell transcriptomics identifies a signaling network coordinating endoderm and mesoderm diversification during foregut organogenesis. Nature communications 2020 (PMID 32855417)
